Organism: Homo sapiens
Source: INOH, ConsensusPathDB

Genes (285):
GRM8, CGA, TAC3, RAPGEF1, FGF3, RAP1B, GNRH1, IFNA8, NTF4, FGF6, FGF21, DRD4, IFNA10, FGF23, CGB5, FGF20, PDGFA, NODAL, LIF, EDN1, PRKAR1A, CD40LG, WNT3, GRM6, FGF5,
FSHB, CSH1, DLL4, LTA, RGS7, ADORA2A, NPPA, CSF2, IFNG, IFNA2, FZD2, CBLB, WNT7B, FGF7, CSH2, WNT16, TRH, JAG2, IFNA21, RGS6, BMP7, WNT10B, PRL, ADCY2, ADORA2B,
INS, PRKACA, FGF1, IHH, BMP15, PDGFB, RAPGEF4, EDN2, DRD1, BTC, WNT8A, CGB7, NRG3, GDF2, RGS9, IL3, CGB3, FGF2, RGS2, WNT8B, RGS12, SST, WNT11, CCK, IL12A,
FZD7, DRD2, DBI, NPY, CALCA, SHH, WNT10A, RGS20, TGFB2, PRLH, FGF13, WNT5B, GDF11, ADCY5, TGFA, RGS19, FGF18, CALCB, SCT, GAST, BRAF, IL9, TNF, PRKAR2A, GNB5,
AGT, WNT2, ADCY8, IL5, NDP, FGF10, CXCL8, WNT2B, EGF, ADCY9, VEGFD, FGF14, FGF16, NRG4, FZD10, VEGFB, WNT4, CXCR2, RGS18, BDNF, DRD5, GDF9, MSTN, FZD9, MAP2K1,
EPO, GDF10, CBLC, GRM2, INHBC, ADCY10, BMP8B, CXCR1, CRH, RGS11, IFNA5, RGS4, CGB8, GDF7, GRP, AVP, FGF9, IFNA4, DLL1, RGS16, JAG1, WNT1, THPO, FZD1, IL18,
CSF3, BMP10, RAPGEF3, GDF3, PRKACB, GDF5, IL17A, WNT6, FZD4, IL4, RGS1, IL7, IL1B, IFNW1, GRM1, IL10, GNAQ, DRD3, LEP, GH1, RGS13, EDN3, NRG2, PRKACG, FZD6,
CBL, ADCY1, INHBE, GCG, IGF2, WNT7A, GNAS, INHBB, IL15, TSHB, RAP1A, GDNF, BMP6, AGTR1, IFNB1, IGF1, NGF, ADORA1, SMO, VEGFC, ADCY4, FZD5, IL13, AGTR2, RGS3,
GRM3, IL1A, WNT9B, BMP4, BMP3, FZD8, ADORA3, FGF17, TNFSF10, PPY, RGS17, IFNA16, LHB, FGF19, CRKL, INHBA, GIP, GNAI1, GRM7, TAC1, POMC, PRKAR1B, IL6, ADCY6, TGFB1,
IFNA17, IFNA1, EREG, RGS5, CD80, FGF4, FGF11, CD86, WNT5A, GNGT2, NRG1, IFNA13, GRM5, HGF, WNT3A, RGS10, DHH, BMP2, IL12B, WNT9A, VEGFA, RGS14, VIP, IFNA6, FGF22,
GDF6, IL16, ADCY7, AREG, PYY, MAP2K2, MAPK1, ADCY3, MLN, GHRH, FASLG, IL11, IFNA14, TGFB3, SRC, GRM4, FGF8, OXT, MAPK3, DLL3, IFNA7, NTF3, KNG1, INHA, RGS8,
HBEGF, FZD3, BMP5, KITLG, PRKAR2B, TXLNA, GNAI2, GNB3, TMIGD3, GAL

Pathway: GPCR signaling-G alpha s PKA and ERK
